Gene set: ASTN2-AS1
Species: Homo sapiens
Database: Enrichr library lncHUB lncRNA Co-Expression
Set type: genes whose expression correlates most with the named gene across public RNA-seq samples
Resource: https://amp.pharm.mssm.edu/lnchub/

Genes (100):
ADAM20, ALMS1, ANKAR, ANKRD36, ANKRD36B, BLTP1, BRAF, C11orf65, CCDC144A, CDR1, DGKI, DIP2C-AS1, DMXL1, ELK4, ELOA2, ERCC6L2, GDAP2, GPR52, HAPSTR1, INO80D, KCNRG, KIAA1328, KMT2C, LIN7A, LNPEP,
LPP, LRRC9, MBD5, MOB1B, MON2, NFAT5, OCLM, OR11H1, OR11H12, OR14A2, OR1B1, OR1L4, OR1L6, OR2L8, OR51A2, OR51A4, OR51A7, OR51B6, OR51C1, OR51F1, OR51F2, OR51G1, OR51G2, OR51I2, OR51L1,
OR51S1, OR51T1, OR52B6, OR52H1, OR52R1, PBOV1, PDE4D, PHC3, PLCZ1, POTEG, POTEH, POTEM, POU5F2, PRSS48, PURA, RALGAPA1, RNF152, SHPRH, SLC16A7, SNX13, SPATA31G1, SPMIP2, STPG2, STX17, SYT10,
TAS2R13, TAS2R19, TAS2R3, TAS2R30, TAS2R31, TAS2R4, TAS2R50, TNRC6B, UBN2, USF3, VPS13B, WDR74, ZBTB20, ZBTB37, ZC3H6, ZNF460, ZNF483, ZNF484, ZNF493, ZNF587B, ZNF717, ZNF782, ZNF852, ZNF891, ZNF91
